Lactosylceramide alpha-2,3-sialyltransferase (ST3GAL5)
Therapeutic Target Database, literature-reported target

Gene: ST3GAL5
Synonyms: UNQ2510/PRO5998; Sialyltransferase 9; ST3Gal V; ST3GAL5; Ganglioside GM3 synthase; CMP-NeuAc:lactosylceramide alpha-2,3-sialyltransferase
Class: Glycosyl transferase
EC number: EC 2.4.99.9
Function: Catalyzes the formation of ganglioside GM3 (alpha-N- acetylneuraminyl-2,3-beta-D-galactosyl-1, 4-beta-D- glucosylceramide).

Drugs by highest clinical status
Investigative: 5'-deoxy-5'-[(3-hydrazinopropyl)methylamino]adenosine (inhibitor)
